OPTIC NERVE MEASUREMENT (CUP-TO-DISC RATIO)
Homo sapiens, Enrichr library GWAS Catalog 2025

Set type: genes mapped to variants associated with a trait
Resource: https://www.ebi.ac.uk/gwas

Genes (9):
- ZNF770 (zinc finger protein 770)
- RFTN1 (raftlin, lipid raft linker 1)
- ATOH7 (atonal bHLH transcription factor 7)
- UNC5C (unc-5 netrin receptor C)
- DPH6 (diphthamine biosynthesis 6)
- PBLD (phenazine biosynthesis like protein domain containing)
- CDC7 (cell division cycle 7)
- RPAP3 (RNA polymerase II associated protein 3)
- TGFBR3 (transforming growth factor beta receptor 3)
